Cell type: Activated langerhans cell, Skin
Species: Homo sapiens
Database: CellMarker 2.0
Papers: Distinct human Langerhans cell subsets orchestrate reciprocal functions and require different developmental regulation. Immunity 2021 (PMID 34508661)
Tissue: Skin
Condition: normal

Marker genes (8):
- PIM3 (Pim-3 proto-oncogene, serine/threonine kinase): experiment (PMID 34508661)
- LMNA (lamin A/C): experiment (PMID 34508661)
- MMP9 (matrix metallopeptidase 9): experiment (PMID 34508661)
- STK17B (serine/threonine kinase 17b): experiment (PMID 34508661)
- COXFA4L3 (cytochrome c oxidase associated subunit FA4L3): experiment (PMID 34508661)
- CD83 (CD83 molecule): experiment (PMID 34508661)
- ARL4C (ARF like GTPase 4C): experiment (PMID 34508661)
- PXDC1 (PX domain containing 1): experiment (PMID 34508661)
